Organism: Homo sapiens
Source: Harmonizome dataset Allen Brain Atlas Adult Human Brain Tissue Gene Expression Profiles
Set type: tissue
Association: gene-tissue associations by differential expression of gene across tissues
Measurement: gene expression by microarray

High expression (1645):
GCNT2, ZNF416, TRABD2B, INE1, ZDHHC21, LOC100128398, SKI, ZNF625, ZNF784, OR13J1, LOC643387, GLYATL2, KRT1, PCDHGB4, SUFU, MAGEA10, SMG1, LOC389831, NMUR1, ZSCAN23, SCNN1G, ZNF468, SPAM1, RXFP4, ZNF283,
CAPN14, SERTAD3, ZNF137P, ZNF638, ZNF578, PRR11, FHIP1A, DYNAP, RNF183, ZNF600, ATRIP, BAGE3, ILDR1, PRAC1, ZNF813, LOC730153, PDCD6IPP2, OPN1LW, ZNF782, TSTD3P, B3GNT3, ZNF141, CCNJ, ZNF257, ZNF486,
ZNF382, ZNF829, PCDHGB7, ZNF788P, IL17RE, ZNF616, SPRR1A, UCP3, ZNF726, ZNF354C, ZNF530, ICMT-DT, DUBR, TPM4, LIF, PAPOLB, ZNF709, ATL2, CYP1A2, JARID2, LMNB1, MTCL2, RBP2, GRXCR2, RBM12,
UPK3B, ZNF33B, GOLGA6C, ST7-OT3, GIT2, KRTAP10-7, CDK9, HELLS, NACAD, ZNF738, TFAP2A, LOC100130093, MNMIP1, TAS2R20, PDXDC2P, BANK1, ARHGAP29, LOC440461, ZNF780A, CEP83-DT, FASTKD5, CKAP2, RNF103, MRAP2, ZNF519,
MYL4, MGAT4A, TMEM105, PANK3, EML5, SEBOX, FAM133B, PMS1, CEP85L, AASDH, ZNF680, ZNF230, HSPB2, ZNF714, CYP2A13, SEPTIN14, SPANXN2, KLRA1P, MPZL3, ANP32A-IT1, SMG1P2, CNKSR1, ZNF880, GOLGA8O, ZNF154,
SLC25A53, ZNF770, HECTD4, FIMP1, NOL10, TRIM67, RNF19B, TRIO, FEM1C, TMCC1, EPHA1, KRT24, NRG2, TAS2R43, ZNF114, PHOSPHO2, IFNA4, ZNF417, ZNF14, RSL24D1, ASB15, STAG1, ALG10, STK17B, SMG1P5,
ZNF155, CD209, C4BPB, ZNF33A, MIER3, PTPN2, SMPDL3A, TENM1, H4C14, METTL21C, SCX, ZFP30, PDE3B, GOLGA8EP, HPX, PIP5K1P1, ZNF429, CHRNE, MARCHF7, ZNF30, BEND3P3, LOC100286895, RSL24D1P11, ALOXE3, ERGIC1,
ZNF256, ZNF583, CENPM, PRSS33, FGL2, FNDC11, NTM, ZNF493, MARK3, SMG1P7, USP45, CA8, TMPRSS7, LOC401777, LOC220729, LCE2C, SAV1, ERC1, H4C8, PCDHGC4, XAGE3, TSLIG3B, SYCP3, ZNF491, ABCA11P,
LOC729887, SRSF1, SLC16A14, DENND4A, ZNF461, LGALSL, OMP, TFB2M, LATS1, OR5B17, ZNF550, LRIT2, CD28, ELK3, LOC100287497, SMG1P1, H4C2, ZNF670, SIGMAR1, RFX7, CCDC110, ZNF626, LOC100131471, CERKL, MFSD2B,
ZNG1F, ZNF595, TPTE2P1, SPINT3, PRKY, EIF2B3, H3C1, NPBWR1, SPATA7, KRTAP4-3, NUCLEOLIN, PGM5, TMEM120B, PRDM10, NAXD, PXN, ZNF845, NFXL1, SLC30A6, NHLRC2, LOC90834, NDUFAF4, MMP9, ZNF702P, SETX,
CREBBP, ZNF496, CEP76, H1-4, ZNF681, GIN1, ZNF543, ZNF728, RIMS1, ARL17A, ZFAND1, LRRC15, IRS1, LINC00619, ZNRF2P1, RBL1, FAM13A, SLAMF8, SKIC3, LOC440180, PIK3R3, TNRC6B, ZNF808, MTNR1A, C18orf15,
MIS18A, PRP4K, TNF, ALKBH1, METTL25, OR2G6, H3C6, GALNT13, KRTAP5-3, THSD1, DENND6A, C16orf90, TRRAP, LOC100130987, PRKRIP1, RNF148, IREB2, ZNF66, LRRC37A16P, GRAMD1B, LOC284926, CSNK1A1P1, MED26, KAZN, CELA3A,
BRAF, KIAA1586, SF3B3, MIRLET7BHG, LOC285074, TTBK1, MROH6, SRGAP2, TRIM62, LINC00324, ZNF354B, LIN9, RSRC2, ZNF816, ZIC2, RIPK3, C4BPA, KNG1, ZNF772, PLEKHA8, GUSB, LRCH1, FAM193A, ZNF445, MATCAP2,
PLA2G2C, ZNF224, DNASE1L2, TMEM253, SENP6, ZNF812P, NMD3, RPAP2, FAM220A, ZNF675, PYGO1, H4C13, PCDHGA5, XIRP1, ZFP82, DOP1A, KRTAP6-2, ZNF844, MAGEA2, ARHGEF33, TAS2R45, GGT6, TAS2R19, DUOXA2, ATN1,
ZNF492, ZNF223, TET1, ZNF117, ZNF704, AGAP9, TTC16, LIPI, ZNF614, ZNF99, PAX5, JMJD1C, LSM14B, IMMP1L, SLIRP-OT1, ZNF132, DENND5B, PCDHGA3, AMMECR1L, LGR4, CPLX4, SLC2A3P1, LOC646127, AFAP1L2, NR2C1,
BCL2A1, FYB2, ZNF253, NEBL, RBM33, TSPO2, CHN2, TBC1D9, KIF25, ANKRD49, CHD2, MPHOSPH9, ALDH3A1, STK17A, PIKFYVE, ZNF721, OR51G2, PHF21A, LCE2D, ZC3H6, BAGE4, DTWD2, ZDHHC17, ZNF44, RPS6KA3,
APBA3, PLEKHM1, QRICH2, HCG18, ANKRD36BP2, KIAA1143, SPMIP3, LRRC37A17P, RIF1, KRTAP4-11, INPP5B, MAB21L4, GRIK2, FAM27E5, PDCD11, STK31, GLMN, PECR, PKNOX1, TIA1, TAS2R31, MAPK14, H2BC4, PBRM1, CARINH,
UTY, RASGEF1C, ADAMDEC1, SP4, USP48, LAX1, MXD1, EPB41, IQCN, SPEM2, ALDH1L2, TRIM40, PPP1R17, ZNF699, FER1L5, DAB1, ATRX, KRTAP1-4, DOK7, TERF1, LOC730110, FUT2, LOC283683, ZNF525, PMS2P1,
CHSY1, CREB1, RAB23, ZNF763, FATE1, RASA2, WFDC21P, ZFX, LOC100190986, TRIM3, ZNF781, PDE3A, ICMT, ZNF749, LINC01556, ZNF254, LARS1, ZNF785, PAXIP1-DT, CSNK1A1L, ANKRD36C, ELK4, BTN2A1, TRPM7, GRIN3B,
TRIQK, RALGAPA2, WASHC2A, ZNG1E, ZNF100, ZBTB38, ICAM4, PCDHA11, LINC01565, LTB4R, MCM3AP-AS1, ZFP37, ESPNL, LONRF3, TSNARE1, ZNF730, RAB43, CD164L2, RAI2, LOC284825, DEFB4A, ZNF320, ZNF605, FCN3, SMC1A,
RPL13AP3, UNC13C, IQSEC3P3, EXOSC3, TCEANC, SP1, ZNF479, KMT2E, PABPN1L, CA13, ZNF160, FUT6, CD70, ZNF532, CRLF3, ZNF555, MAPKBP1, POU2F1, TTLL13, C1orf220, ZNF197, ZNF549, MINDY2, SLC36A1, FNBP4,
GGA3, CNOT6L, SMN2, SUPT16H, NCK2, FASTKD1, ZNF83, B4GALT4, H4C4, YY1AP1, KLHL30, DNASE1L3, ZNF733P, RABGAP1L, DNAJC9, CHD9, LRRC40, DDX19A, ZNF780B, IL11, RBBP4P1, CPEB4, PGBD3, ZNF840P, NSD3,
LOC646938, ZNF507, TTK, NCR3, PTX3, KLHL9, ZNF587, PEX13, ZNF573, SOCS7, GOLGA8A, YIPF7, ZNF268, CELA1, ADAT2, FOXJ3, ZNF85, ZNF789, ATP11B, OIP5-AS1, MED13L, PLG, H3-4, KLK8, ILKAP,
RNF138, ZNF221, CTSE, SMCR8, TTTY15, LRCH4, TEP1, CABIN1, TPTE2P6, EOMES, ZNF552, SMCHD1, CCDC85C, CELF5, OGA, TFDP1, VPS13B, ZSWIM9, SYNE2, BIVM, PCDHGB2, MTSS1, LRRC37A3, SEC22A, TAS2R46,
ADAM8, EXOSC6, AQP7, STGC3, FLJ37201, DAND5, SNAI2, TRIM4, PCDHGB6, FPR2, MSX2P1, LENG8, ADAM10, WNT16, NUP62, TEX101, ABHD13, ANKRD13C, DPRX, SRSF4, TSEN2, ZFAT, ZNF205-AS1, LOC100288788, UPF3A,
CCN4, MTG1, H1-2, ZNF318, SLAIN2, ZNF37BP, FOXD3, MFN1, MTMR8, MYH14, SLC46A2, ZNF180, ZNF841, VIRMA, THAP2, EHMT1, HAPLN3, SRRM2, ZNF740, PRO2012, CLDN12, LOC729141, RNF152, GABPB1, LGALS12,
MTCL1, GPR158, EPHB1, METTL1, NAA15, COQ10B, NCOR1P1, GALNT7, OR5C1, ZNF16, OR6N1, TFDP3, NHERF1, MBTPS2, C6orf132, LOC284648, MRGPRF, LINC03124, DGKH, ZNF280D, AMER3, TUT4, LRRC37A4P, ZNF431, HNRNPLL,
ZNF639, XPO1, ZNF556, PIGU, THRAP3, MFHAS1, AS3MT, WFDC8, PLEKHG6, FAM187B, KMT5B, CLEC4M, ZNF510, REEP2, BCORL1, LOC643201, CD300LD-AS1, SIMC1, SNORD22, LOC284837, GRID2, ZNF425, QSER1, TFAP2C, CCNA2,
ZNF420, CEP89, GNL3L, MED13, COL5A1, ZNF56P, PCDHB15, SKA2, ZNF620, OCLM, MFSD6L, INCENP, IPMK, CARNMT1, SUPV3L1, ATG2B, CCDC73, WDR89, KCNQ4, RRH, ATP8B2, ZNF542P, SMAD1, H4C1, RNF168,
RBIS, ODF4, FLJ33534, LOC100131826, PHETA1, PCDHGA1, NREP, FSTL5, RBM14, MCTP1, TMEM242, ZNF37A, GRIA4, FBXO27, PTGR3, HGC6.3, MAML2, SINHCAF, ACTL7A, CTPS2, LOC441455, C3orf18, GPHN, WASHC2C, MAB21L3,
LOC401127, PCDHGA11, NUFIP2, CEP44, ZNF737, NOD2, CEACAM7, ZNF138, GPR107, MSTN, SCYL2, ZNG1A, POU5F2, CSNK2A1, TMSB15A, SCML2, FBXO42, KRTAP26-1, RBMY1A3P, TMEM229B, NOP14, POLR1B, ARRDC3, POLK, CPN1,
PLCH2, ALPL, VPS13C, NIPAL1, ISG20L2, CDHR2, FAM222B, PSPC1, CNOT9, LOC100133131, ZNF17, ZNF227, ZNF433, TRDMT1, YY2, NSD1, OR5T2, H3C12, ZNF225, ZNF181, ZBTB10, RPL23AP64, CLDN18, NR3C1, ANKK1,
ZNF454, CAPN7, GPR35, STAG3L2, RFWD3, LRRC3B, COL4A1, TRIM49B, RBAK, C5orf24, CENPC, ZNF334, OTOP3, PARPBP, LY6G6C, TTTY4B, C11orf21, ANO1, H2AC1, MARCHF8, EVPL, HLCS, C10orf62, PCDHGA9, KRT38,
PHF6, VHLL, ARID3A, SYBU, GIPC3, ANKRD36B, VSIG8, KMT2A, ZNF773, TAS2R30, RAB33B, CWC22, LNPEP, PCP2, ANPEP, RALGAPA1, CYP2C18, GALNT5, TMF1, ZSWIM5, ANO10, TLK2, HERC3, GPBP1, COG3,
MICAL3, KDF1, KLHL3, LSM8, HNRNPCL1, GUCY2F, TMEM89, CNNM4, TPM1, MARCO, RELN, SGCZ, ZFYVE9, NFIB, LOC401805, FCRL5, MYMK, CST2, NFYC-AS1, LOC100129104, MAB21L1, WAPL, PLCXD3, HNRNPUL2, PABPC3,
GTF3C4, NPY4R, ZNF615, STAC3, LOC256374, KIR3DL3, BIRC6, H2BC9, KCND3, ZFAND4, CCAR1, GCOM1, CNTFR, CBLL1, CROT, MPP7, POLB, ERH, RHO, OR1F1, VWA8, CKS2, ZNF202, ZBTB9, FUBP1,
ZXDB, MRS2, MORC3, TNIP3, UBN2, RPL32P3, PLPP6, RBBP6, PUS7, CLDN15, AARS2, DIP2A, TAS2R50, C9orf153, ZNF69, PRSS57, CHD7, OR4A47, IGSF9B, DESI2, TMEM266, STAG3L1, DNA2, NUMB, LOC729839,
RNLS, OXSR1, TMEM51, OR14C36, NONO, ASXL2, FOSL1, PRSS45P, NUP50, CYAT1, TGOLN2, SCAND2P, SUPT20H, TSPAN11, SRFBP1, DIS3, JAZF1, TIAM1, GTF2A1, TAF4, CLVS2, TBC1D23, SLC6A7, ADAMTSL1, AGO4,
CCR9, CHST2, ZNF133, DFFB, ARHGAP26, LOC393078, RWDD3, ZNF182, KLK3, OR8J1, PCDHGB3, GPR153, CMTM2, NPIPA3, STK26, SCNN1D, DIS3L2, ATP13A3, CAMP, FOXM1, LOC643438, DMXL1, ZNF793, ORM2, C2CD5,
TSLIG2, MAVS, PNRC1, ANKRD23, ERCC8, UBXN7, ZNF350, ESRP2, C11orf86, RYR1, CXCR3, LOC728100, LOX, TPRX1, ROR1, ZNF398, GABRA6, CHST4, HOXD9, ZNF43, SYCN, OR14A16, SCRN1, CDC7, FRMD6,
EML6, MOGAT2, TTC39B, GCNA, VEPH1, H4C3, THBS1, GPR63, BRD1, RAG1, BAGE, WHAMM, NELFA, CAMK2N2, IPO5P1, ARHGAP11A, SPATA6L, ABL2, MECP2, EDRF1, ARHGAP5, RBM12B, RHPN2, XRCC6P5, SNRPEP4,
MASP2, ORC6, MSLN, AMELY, MINAR1, ZNF284, BDKRB1, GLI1, KBTBD8, HSD17B1, NACA4P, API5, NOX5, NAB1, CCL15, USP9Y, PGM5-AS1, SH2D6, PLCB3, SPTSSB, OR2A12, SEPTIN7P9, C16orf89, H2BC10, RNPC3,
ELOVL3, LOC727916, ARIH1, ATF7, ANP32CP, LOC392264, H2BC13, ZNF736, PCDHGB1, KRIT1, SLC8B1, REV1, KIN, SLAMF1, SUGT1P1, UPP1, ZNF252P-AS1, POGZ, PMS2P5, ADAMTS18, MARCHF6, ZNF426, TTTY14, TRIP13, TNMD,
CXCL17, H2BC17, ZNF273, INIP, ELMOD2, GPR19, ZNF962P, WDR86-AS1, TCAIM, SLC52A1, BEND3, ZNF74, TOP6BL, NCOR1, TET3, RNF151, ZCCHC10, H2BC14, GJC1, SCLT1, SPRR3, GPRIN2, MFAP3, ZC2HC1A, ZNF662,
CALB1, FIBCD1, RBM27, PMS2P3, LOC389705, CYB5R5, MGARP, BACH1, ZC3H8, MUC20, ZNF502, H2BC7, OR5A2, ZNF205, H2BC26, PPM1B, THOC1, KRTAP21-1, PCDHB18P, CNTN1, ZNF443, PRR15L, KRTAP5-11, UBTD2, ZNF665,
USP33, MEX3C, DCAF8L2, BBS5, SLC13A4, DCLRE1B, ESM1, C9orf72, GABPB2, ZAR1L, VPS36, SYNE1, LYSMD3, SLC22A7, ANKRD53, NAA50, PRSS56, H4C5, OR7C2, LOC79999, KPNA5, CALCA, ZNF234, EZHIP, DYRK1A,
FOXH1, BDKRB2, ADORA2A-AS1, SLC39A5, ZNF768, ZNF529, LINC00997, NAA40, NBEAL1, NLRC3, TRPC3, PAPPA2, GTF2H2B, HBS1L, CCT8, CIBAR1P2, LIN7C, LOC284412, SLC22A20P, GNA15, ARID1B, NRG4, CT45A3, NDUFB2-AS1, XPA,
HAPSTR1, USP36, SPDYE2B, ZBTB25, PRR23A, GLYAT, NRXN1, COIL, TAS2R13, PSMA3-AS1, SFTPB, MTSS2, DNAH11, LTBP2, MNS1, NPFFR1, LOC401242, ADAMTS5, RETN, ZNF92, ZNF652, POMK, PHC3, P2RY4, USF3,
ZNF70, GRHL1, SLC5A5, ANKRD28, ATXN7L1, LOC441666, PRSS42P, ZBTB43, NPIPA5, ITM2B, MAPT-AS1, ZNF696, NAP1L6P, RDM1, MCU, ARID3B, ANK3, PHTF2, THAP1, TMEM40, ORC5, NRK, SPOUT1, SPAG4, GSTA1,
ELAVL1, NOP58, SMAD4, KLF14, SMPDL3B, RNF212, FLJ11292, OR7G2, RPL17P50, PIGL, IGSF23, KRTAP12-2, SYT4, TIAL1, NRTN, RNF215, KCNK10, BBS10, AMER1, PANK1, NBPF10, HOXC4, KDM4D, DNAJB7, FBXO11,
RBMXL1, ZNRF2, C2CD3, OR2V2, GABRB2, NRIP1, SREK1, ACVR1B, KIF2C, FAM182A, HDAC3, LOC730268, APLP2, TRMT10A, FAM131B, MICU3, LINC00472, CIPC, HMCN2, DIXDC1, SLC67A2, ZNF786, PROSER1, ATF7IP, ZNF594,
H4C6, CCSAP, IKZF4, PCDHA9, FOXD4, DPEP1, DDX59, ZNF430, CSDC2, FFAR4, TRIM68, IL20RA, PCDHGA2, SPIRE1, ERN2, PRRT4, POU5F1, PCDHB8, IL17A, INSR, ZNF732, KRTAP6-3, ERO1B, JPH1, OR6C65,
DCUN1D3, FAM182B, FAM117B, ZNF778, TAS2R5, C10orf53, NKX2-6, SFPQ, FPGT, TDRD6, ZNF678, HUS1, ZNF90, DYTN, BMS1, XKR7, PDE1A, RNF43, SLC26A2, RUFY2, SECTM1, DKFZp434L192, H2AC8, PPCDC, ZFP3,
ADD2, GPR22, OR10H1, FUT9, RAB5B, RYK, MRPL30, H2BC8, GNG13, FCAMR, METTL27, KRT78, RAB37, TBX10, FOXO3, ZDHHC13, H3C10, CLDN6, POGLUT2, FAM185A, ABCB10, SPANXN5, H2AC21, ATP7B, PAXBP1,
CAPRIN1, TEDAR, AGAP11, ZC3H14, PTCRA, H2BC15, TRAPPC9, C18ORF21, COPG2, PCF11, CCNT2, GPR148, CTRB1, MC3R, KRTAP4-8, OR51S1, KRTCAP3, ITPR1, PRSS22, XRN1, TLNRD1, ZNF107, ACCSL, UBXN2A, RIPK1,
ATXN7, OSTCP1, ARNT, ADAM22, FANCC, KRT32, RNF216P1, SLC39A2, OR2Z1, ITPRIP, TTC33, ALX3, FAM163A, ESPN, ZCCHC3, PIAS2, CDKN2A, CEMIP, SLC16A9, ZAN, ZNF518A, ZNF623, YEATS2, GPR15, H2BC11,
KAT6A, CDH23, PCGF3, ANKRD40CL, VWC2, KIF18B, FKBP10, POLR3E, FBRSL1, RPL24, AFDN, CHST5, GPATCH2L, ACAP3, POLR1HASP, SOCS5, CDKN2AIP, ABCB7, TMPO, DCUN1D1, MALAT1, ARID3C, ANKRD17, AKR1E2, CILP,
YTHDC2, H2AZ2, MGAT2, ADGRF1, NALF2, KCNIP4, WFDC5, NF1, ADAMTS2, HPSE, ST3GAL2, ANKLE1, PPFIA4, SLF1, WWOX, C6orf52, MLXIPL, ST8SIA5, ZFHX2, LIN7A, KLK4, PDPR, FBXO22, FOXB1, GSTM5,
CLCN1, MAFA, CTCF, ZNF322P1, HERC2P4, ZNF264, AGO1, CPN2, CCR3, CEP350, LOC100134173, L2HGDH, KRT10, FGF20, POLH, PLK4, MGAT3, PCDHGB8P, BRCC3, BORA, RAD9A, CROCCP3, ZNF648, NEUROG2, CXCR5,
ACAP2, ZNF383, BCLAF3, RAPH1, TBCEL, SUMO4, ZNF250, BACH2, SAMD10, ACADSB, AARD, PPP4R3B, DDHD2, UTP15, RSBN1, PRPF40A, LOC493754, MTERF4, HNRNPA1P60, STARD4, SNX25, GINS1, GUCY2GP, SUGP2, TTTY6B,
CEBPZ, FAT2, MAPK6, CSNK1G3, ANP32D, SRSF10, CPAP, GJB2, FHDC1, LYST, PHC1, LARP1BP1, CCDC112, MMP23A, HFM1, C20orf144, ZNF791, ZNF582, KIF13A, NDUFB4, GHRLOS, SUN1, KCNRG, TMEM174, LOC100132644,
WFDC10A, RPL34, DMC1, OPN1MW, EEF1AKMT3, IQCF3, KIF26B, A2ML1, USP32P1, FBXO25, ISM2, DSCR4, ZNF41, DAB2IP, RASL11B, DLL4, SEL1L3, ABCD2, YLPM1, ARMCX4, TMEM161B, LCOR, MDN1, ZNF292, SCN2A,
OR4F21, GALNT12, SLITRK4, LOC100131360, DACT1, ING2, CAND1, KRT17P5, BMP1, MED6, CGAS, SHLD2, RANBP10, KCTD8, ARHGAP11B, TRIM9, STMND1, HOOK3, KCND2, STKLD1, TSKS, SCAF11, PLEKHG5, MGA, UBN1,
TBC1D8, KLF11, ARB2A, ZNF596, TTTY10, CDH22, OR2AK2, LOXL2, MAPK9, LOC100147773, IQSEC3, RRN3P1, COG6, DUS1L, LINC00312, RNFT1, PAGE1, H3C4, WAC, ZNF799, LOC728637, ZNF239, ICE2, BMP4, DCHS1,
CYB5R4, MOCOS, AP4E1, ZNF654, ZNF527, SLC35G4, SENP1, UHRF1, MTNAP1, DNMT3A, NAA16, GPR137C, ITPRID2, H2AC16, XYLB, UBR5, NEU2, CEP95, LINC00977, CEP112, NUP88, GRTP1, FAM238B, R3HDM2, CMTM6,
ARL5B, SNX5, LCE1F, IBA57, ZUP1, PCDHGC3, HAUS3, RIC1, BARHL1, HDAC10, PLCB4, LGALS13, RNF122, VSTM5, REXO4, TTLL11, FOXE3, MGAT1, ABCG1, PPP2R1B

Gene set: III, right, paravermis
